Organism: Mus musculus
Source: miEAA, miRTarBase mature

microRNAs (1):
mmu-miR-190a-5p

microRNA set: Klhl9
